# lipid droplet disassembly

Organism: Candida tropicalis MYA-3404
Source: Gene Ontology annotations
Aspect: biological process
Evidence codes: IEA electronic annotation

The disaggregation of a lipid particle into its constituent components.

Genes annotated directly (1):
- AFL1 (inositol polyphosphate kinase): acts upstream of or within, IEA

Identifier: GO:1905691
Synonyms: adiposome disassembly; lipid body disassembly; lipid droplet reserve breakdown; lipid particle disassembly
Parent terms: is a lipid droplet organization; is a organelle disassembly
